# LINC01243

Organism: Homo sapiens
Source: Enrichr library lncHUB lncRNA Co-Expression
Set type: genes whose expression correlates most with the named gene across public RNA-seq samples
Resource: https://amp.pharm.mssm.edu/lnchub/

Genes (100):
- ACOT6 (acyl-CoA thioesterase 6)
- ACSS3 (acyl-CoA synthetase short chain family member 3)
- AGR2 (anterior gradient 2, protein disulphide isomerase family member)
- ANKDD1B (ankyrin repeat and death domain containing 1B)
- ARL6 (ARF like GTPase 6)
- ATP6AP2 (ATPase H+ transporting accessory protein 2)
- ATP6V0B (ATPase H+ transporting V0 subunit b)
- ATP6V0D2 (ATPase H+ transporting V0 subunit d2)
- ATP6V1A (ATPase H+ transporting V1 subunit A)
- ATP6V1G3 (ATPase H+ transporting V1 subunit G3)
- B4GALNT2 (beta-1,4-N-acetyl-galactosaminyltransferase 2 (SID blood group))
- BASP1 (brain abundant membrane attached signal protein 1)
- C1orf53 (chromosome 1 open reading frame 53)
- C4orf51 (chromosome 4 open reading frame 51)
- CCDC144A (coiled-coil domain containing 144A)
- CDH7 (cadherin 7)
- CDK5RAP1 (CDK5RAP1 mitochondrial tRNA methylthiotransferase)
- CHMP4C (charged multivesicular body protein 4C)
- CLDN8 (claudin 8)
- CLNK (cytokine dependent hematopoietic cell linker)
- CNTNAP5 (contactin associated protein family member 5)
- COX6A1 (cytochrome c oxidase subunit 6A1)
- COX7B (cytochrome c oxidase subunit 7B)
- COXFA4 (cytochrome c oxidase associated subunit FA4)
- CPS1 (carbamoyl-phosphate synthase 1)
- CR1L (complement C3b/C4b receptor 1 like)
- CRADD (CARD and death domain containing adaptor protein)
- CSAG2 (CSAG family member 2)
- DEFB114 (defensin beta 114)
- DGKI (diacylglycerol kinase iota)
- DPH6 (diphthamine biosynthesis 6)
- DUSP13B (dual specificity phosphatase 13B)
- ELOA2 (elongin A2)
- FAM133A (family with sequence similarity 133 member A)
- GNRH2 (gonadotropin releasing hormone 2)
- GOLT1B (golgi transport 1B)
- GPRC6A (G protein-coupled receptor class C group 6 member A)
- HEPACAM2 (HEPACAM family member 2)
- IMPA1 (inositol monophosphatase 1)
- IRS2 (insulin receptor substrate 2)
- KIRREL2 (kirre like nephrin family adhesion molecule 2)
- KLK15 (kallikrein related peptidase 15)
- LGALS14 (galectin 14)
- LIN7A (lin-7 cell polarity scaffold A)
- LOC107983987 (small integral membrane protein 34B)
- LRRC69 (leucine rich repeat containing 69)
- LRRC9 (leucine rich repeat containing 9)
- MAGEA8 (MAGE family member A8)
- MAN2A1 (mannosidase alpha class 2A member 1)
- MOB1B (MOB kinase activator 1B)
- MOCS2 (molybdenum cofactor synthesis 2)
- MRPS28 (mitochondrial ribosomal protein S28)
- MSMB (microseminoprotein beta)
- MT3 (metallothionein 3)
- MYRIP (myosin VIIA and Rab interacting protein)
- NDUFAF5 (NADH:ubiquinone oxidoreductase complex assembly factor 5)
- NDUFB6 (NADH:ubiquinone oxidoreductase subunit B6)
- NDUFS4 (NADH:ubiquinone oxidoreductase subunit S4)
- NEUROD1 (neuronal differentiation 1)
- NRG2 (neuregulin 2)
- OR1B1 (olfactory receptor family 1 subfamily B member 1)
- OR1L8 (olfactory receptor family 1 subfamily L member 8)
- OR4A47 (olfactory receptor family 4 subfamily A member 47)
- OXCT1 (3-oxoacid CoA-transferase 1)
- PACRG (parkin coregulated)
- PAGE2 (PAGE family member 2)
- PAGE2B (PAGE family member 2B)
- PLCZ1 (phospholipase C zeta 1)
- PPM1L (protein phosphatase, Mg2+/Mn2+ dependent 1L)
- RFX6 (regulatory factor X6)
- RNF152 (ring finger protein 152)
- RTP2 (receptor transporter protein 2)
- SETD9 (SET domain containing 9)
- SLC10A5 (solute carrier family 10 member 5)
- SLC16A7 (solute carrier family 16 member 7)
- SLC35A2 (solute carrier family 35 member A2)
- SMIM34 (small integral membrane protein 34)
- SNX16 (sorting nexin 16)
- SPINK4 (serine peptidase inhibitor Kazal type 4)
- SPMIP2 (sperm microtubule inner protein 2)
- STAP1 (signal transducing adaptor family member 1)
- STPG2 (sperm tail PG-rich repeat containing 2)
- SYT10 (synaptotagmin 10)
- TATDN3 (TatD DNase domain containing 3)
- THSD7A (thrombospondin type 1 domain containing 7A)
- TIMM17B (translocase of inner mitochondrial membrane 17B)
- TMEM33 (transmembrane protein 33)
- TMPRSS7 (transmembrane serine protease 7)
- TPD52 (tumor protein D52)
- TSPAN5 (tetraspanin 5)
- UBE2Q2P16 (UBE2Q2 pseudogene 16)
- UNC13C (unc-13 homolog C)
- UQCR11 (ubiquinol-cytochrome c reductase, complex III subunit XI)
- YAF2 (YY1 associated factor 2)
- ZBTB10 (zinc finger and BTB domain containing 10)
- ZFAND1 (zinc finger AN1-type containing 1)
- ZNF208 (zinc finger protein 208)
- ZNF676 (zinc finger protein 676)
- ZNF728 (zinc finger protein 728)
- ZNF99 (zinc finger protein 99)
